Organism: Mus musculus
Source: Mouse Genome Informatics, Mammalian Phenotype annotations of single-gene genotypes

Genes whose perturbation gives this phenotype (10):
- Mapk8ip3 (mitogen-activated protein kinase 8 interacting protein 3): Mapk8ip3<tm1Plhn>/Mapk8ip3<tm1Plhn> PMID:15572149
- Ephb2 (Eph receptor B2): Ephb2<tm1Paw>/Ephb2<tm1Paw> PMID:8689685
- Nrp2 (neuropilin 2): Nrp2<Gt(GST039)Byg>/Nrp2<Gt(GST039)Byg> PMID:10707971
- Arhgap35 (Rho GTPase activating protein 35): Arhgap35<tm1Jset>/Arhgap35<tm1Jset> PMID:11283609
- Ebf1 (early B cell factor 1): Ebf1<tm1Rug>/Ebf1<tm1Rug> PMID:10556054
- Plxna4 (plexin A4): Plxna4<tm1Hfu>/Plxna4<tm1Hfu> PMID:15814794; Plxna4<tm1Hfu>/Plxna4<+> PMID:15814794
- Map3k12 (mitogen-activated protein kinase kinase kinase 12): Map3k12<tm1Shir>/Map3k12<tm1Shir> PMID:17108173
- Fscn1 (fascin actin-bundling protein 1): Fscn1<Gt(OST124903)Lex>/Fscn1<Gt(OST124903)Lex> PMID:19343791
- Efnb2 (ephrin B2): Efnb2<tm1Henk>/Efnb2<tm1Henk> PMID:15223333
- Epha4 (Eph receptor A4): Epha4<tm1Byd>/Epha4<tm1Byd> PMID:11182082; Epha4<tm1Kldr>/Epha4<tm1Kldr> PMID:16102535

Phenotype: abnormal anterior commissure pars posterior morphology
any structural anomaly of the large posterior part of the anterior commissure which connects the right and left temporal lobes
Identifier: MP:0010860
Synonyms: abnormal acP tract morphology; abnormal act; abnormal anterior commissure temporal limb; abnormal pars posterior commissurae anterioris; abnormal posterior part of anterior commissure
Parent terms: is a abnormal anterior commissure morphology
